# CCDC50

Organism: Homo sapiens
Source: miEAA, NPInter mature

microRNAs (18):
hsa-miR-103a-2-5p, hsa-miR-107, hsa-miR-1185-5p, hsa-miR-1245a, hsa-miR-1296-5p, hsa-miR-1297, hsa-miR-183-3p, hsa-miR-203a-3p, hsa-miR-26a-2-3p, hsa-miR-26b-3p, hsa-miR-330-3p, hsa-miR-4280, hsa-miR-4465, hsa-miR-515-3p, hsa-miR-519e-3p, hsa-miR-548n, hsa-miR-548s, hsa-miR-593-3p
